Disease: X-linked cleft palate with or without ankyloglossia
Species: Caenorhabditis elegans
Database: Alliance of Genome Resources disease annotations
Description: A cleft palate that has material basis in mutation in the TBX22 gene on chromosome Xq21.
Identifier: DOID:0060613
Synonyms: CPX; X-linked cleft palate; X-linked cleft palate and ankyloglossia
Parent terms: is a X-linked monogenic disease; is a cleft palate
Evidence codes: IEA electronic annotation

Associated genes (4):
- tbx-33 (Putative T-box protein 33): implicated via orthology, IEA based on TBX22 (Hsa)
- tbx-9 (T-box transcription factor tbx-9): implicated via orthology, IEA based on Tbx22 (Mmu)
- sea-1 (T-box transcription factor 18): implicated via orthology, IEA based on TBX22 (Hsa), Tbx22 (Mmu)
- tbx-43 (T-box domain-containing protein): implicated via orthology, IEA based on TBX22 (Hsa), Tbx22 (Mmu)
